# basal stalk

Organism: Drosophila melanogaster
Source: FlyBase phenotype annotations (phenotypic class, or the anatomical structure affected)

Stalk at the posterior tip of the ovary that connects the female ovarioles to the oviduct. It is formed by 5-7 interfollicle cells.

Genes whose perturbation gives this phenotype (8):
- ptc (patched): ptc<S2> (somatic clone) PMID:29093440; ptc<S2> PMID:8898240
- cos (costa): cos<H29> (somatic clone) PMID:29093440
- stl (stall): stl<4> PMID:9927465; stl<2> PMID:9927465
- Ae2 (Anion exchanger 2): Ae2<1> PMID:31071312; Ae2<GD2397> PMID:31071312
- Pcyt1 (Phosphocholine cytidylyltransferase 1): Pcyt1<99> PMID:14597574
- Nhe2 (Na[+]/H[+] hydrogen exchanger 2): Nhe2<null> PMID:27821494
- Six4 (Six4): Six4<108> (somatic clone) PMID:27836963
- Axn (Axin): Axn<1511> (somatic clone) PMID:29093440; Axn<S044230> (somatic clone) PMID:29093440

Identifier: FBbt:00004895
Parent terms: is a female-specific anatomical entity; is a multicellular structure; part of ovariole
